Disease: brachydactyly type A2
Species: Mus musculus
Database: Alliance of Genome Resources disease annotations
Description: A brachydactyly characterized by autosomal dominant inheritance of malformations of the middle phalanx of the index finger and anomalies of the second toe that has material basis in heterozygous mutation in the BMPR1B gene on chromosome 4q or in the GDF5 gene on chromosome 20q11 or heterozygous duplication in a regulatory element of BMP2 on chromosome 20p12.
Identifier: DOID:0110965
Synonyms: BDA2; brachymesophalangy 2; brachymesophalangy II; Mohr-Wriedt type brachydactyly
Parent terms: is a brachydactyly; is a autosomal dominant disease
Evidence codes: IEA electronic annotation; TAS traceable author statement

Associated genes (4):
- Bmpr1b (bone morphogenetic protein receptor, type 1B): implicated via orthology, IEA based on BMPR1B (Hsa)
- Cdk7 (cyclin dependent kinase 7): implicated via orthology, IEA based on KIN28 (Sce)
- Bmp2 (bone morphogenetic protein 2): implicated via orthology, IEA based on BMP2 (Hsa)
- Gdf5 (growth differentiation factor 5): implicated via orthology, IEA based on GDF5 (Hsa) | implicated, TAS (Gdf5<Bp-5J>)
